Organism: Rattus norvegicus
Source: Gene Ontology annotations
Aspect: molecular function
Evidence codes: IEA electronic annotation; ISO sequence orthology

Genes annotated directly (1):
- Jmjd7 (jumonji domain containing 7): enables, IEA; ISO

GO term: peptidyl-lysine 3-dioxygenase activity
Catalysis of the reaction: protein L-lysine + 2-oxoglutarate + O2 = protein 3-hydroxy-L-lysine + succinate + CO2.
Identifier: GO:0106155
Parent terms: is a 2-oxoglutarate-dependent dioxygenase activity; is a catalytic activity, acting on a protein
